positive regulation of adenylate cyclase activity (GO:0045762)
Homo sapiens, miEAA, GO Annotations indirect mature

microRNAs (148):
hsa-miR-1180-3p hsa-miR-335-5p hsa-miR-4649-3p hsa-miR-7106-5p hsa-miR-5787 hsa-miR-20a-5p hsa-miR-8055 hsa-miR-208b-3p hsa-miR-1304-5p hsa-miR-133a-3p hsa-miR-3150a-3p hsa-miR-6511a-5p hsa-miR-6770-5p hsa-miR-6738-5p hsa-miR-193b-3p hsa-miR-4744 hsa-miR-5001-5p hsa-miR-6514-3p hsa-miR-20b-5p hsa-miR-3650 hsa-miR-1226-5p hsa-miR-9-5p hsa-miR-605-3p hsa-miR-4790-3p hsa-miR-5006-3p
hsa-miR-214-5p hsa-miR-4294 hsa-miR-1270 hsa-miR-27a-3p hsa-let-7b-5p hsa-miR-519d-3p hsa-miR-4487 hsa-miR-4493 hsa-miR-6857-5p hsa-miR-6812-3p hsa-miR-6776-5p hsa-miR-4799-5p hsa-miR-7106-3p hsa-miR-6763-5p hsa-miR-4755-5p hsa-miR-6505-3p hsa-miR-29a-3p hsa-miR-4423-5p hsa-miR-374a-5p hsa-miR-6850-3p hsa-miR-450a-2-3p hsa-miR-769-3p hsa-miR-6811-3p hsa-miR-4489 hsa-miR-504-3p
hsa-miR-6754-5p hsa-miR-27b-3p hsa-miR-1914-3p hsa-miR-6861-5p hsa-miR-744-3p hsa-miR-4683 hsa-miR-136-5p hsa-miR-93-5p hsa-miR-7977 hsa-miR-3133 hsa-miR-920 hsa-miR-185-3p hsa-miR-370-3p hsa-miR-129-5p hsa-miR-4300 hsa-miR-5698 hsa-miR-6783-5p hsa-miR-4638-5p hsa-miR-26b-5p hsa-miR-4492 hsa-miR-4466 hsa-miR-1267 hsa-miR-10b-5p hsa-miR-1231 hsa-miR-5194
hsa-miR-6726-5p hsa-miR-548u hsa-miR-17-3p hsa-miR-17-5p hsa-miR-6825-5p hsa-miR-19b-3p hsa-miR-19a-3p hsa-miR-7113-3p hsa-miR-107 hsa-miR-4270 hsa-miR-6126 hsa-miR-298 hsa-miR-4498 hsa-miR-4731-5p hsa-miR-4711-3p hsa-miR-367-5p hsa-miR-6501-5p hsa-let-7e-5p hsa-miR-3175 hsa-miR-155-5p hsa-miR-8057 hsa-miR-106b-5p hsa-miR-24-3p hsa-miR-20a-3p hsa-miR-4441
hsa-miR-122-5p hsa-miR-3938 hsa-miR-4778-3p hsa-miR-4425 hsa-miR-4780 hsa-miR-1343-5p hsa-miR-623 hsa-miR-1253 hsa-miR-383-3p hsa-miR-8087 hsa-miR-620 hsa-miR-186-5p hsa-miR-4746-3p hsa-miR-6780b-3p hsa-miR-939-5p hsa-miR-4509 hsa-miR-2110 hsa-miR-4283 hsa-miR-204-5p hsa-miR-6778-5p hsa-miR-6793-3p hsa-miR-6752-3p hsa-miR-4284 hsa-miR-7161-5p hsa-miR-675-5p
hsa-miR-1827 hsa-miR-3147 hsa-miR-193a-3p hsa-miR-762 hsa-miR-208a-3p hsa-miR-6834-5p hsa-miR-580-3p hsa-miR-6875-3p hsa-miR-6847-3p hsa-miR-3184-5p hsa-miR-4505 hsa-miR-6791-5p hsa-miR-4668-5p hsa-miR-514a-5p hsa-miR-103a-3p hsa-miR-143-5p hsa-miR-5591-5p hsa-miR-6810-5p hsa-miR-185-5p hsa-miR-1910-3p hsa-miR-6734-5p hsa-miR-211-5p hsa-miR-423-5p
